Relations of Homo sapiens SORL1 in MSigDB transcription factor motif sets, through Pathway Commons

SORL1 has its expression controlled by ELF1; ESRRA; ETV4; MYC; NR3C1; SF1; SRY; ZBTB14.